Factor: ZNF766 (zinc finger protein 766)
Species: Homo sapiens
Database: ChIP-Atlas target genes
Method: ChIP-seq peaks within 1 kb of the transcription start site, averaged over public experiments; at most 1,000 genes are listed

Genes ranked by mean peak score (1000):
NPAS4, HTR5A, XKR7, IQSEC3, MTRNR2L2, DUSP4, PDCD2, AKTIP, NDUFB2, MTRNR2L8, UBE3C, ZNF595, EZH1, EYA3, MAPKAPK2, SPAG9, CCDC174, CELSR3, CENPF, PPA2, CYB5R4, NDUFAB1, LEMD2, CPLX2, ANXA2,
L1CAM, H4C8, EPHA10, MPND, PANK4, SUMO3, USP31, CCDC12, SCRT1, GLRA1, PAFAH2, C1orf159, UCKL1, TCEA2, BARHL1, CCR7, MYCL, RANBP3, DDX23, ADGRB3, FEM1A, MMACHC, CCDC163, AMN1, IFRD2,
HPCA, MED15, SUMO2, ZNF484, HM13, CALCOCO1, KMT2B, RNF130, STRN3, AP4S1, AP2S1, P4HB, CHGB, CCDC124, METTL3, TSNAXIP1, RANBP10, NUDCD1, BOD1, SLX4IP, RAB37, PLEKHF2, MTIF2, C1orf174, SMARCA4,
AGO1, RBBP5, ST3GAL2, KDM7A, CDK5RAP2, C17orf58, TOR1A, ASNSD1, ASDURF, ANKS6, ZSCAN31, CXXC1, CHMP4B, OPLAH, TSLIG1, RBBP4, SZRD1, CLPB, AHCYL2, STRIP1, NFE2, RABGAP1L, ARID4A, NAPA, GTF2H4,
KAT7, RGPD2, RGPD1, ING3, UFD1, CDC45, AP2A2, SNAP25, TSSC4, INSM2, SST, CFAP107, CALR3, C19orf44, ALG6, PRCC, GSPT1, RNF125, PGP, PHB1, ZNF585A, PRKCSH, ODAD3, CRTC2, CCDC88A,
SH3GL1, PRKAG1, FASTKD1, FCRLA, PPIL2, MIER1, HES3, ACTA2, ALMS1, UTP11, RBM28, TRMT2A, RANBP1, GFUS, GRHL1, SCAMP5, SLC35B4, OXSR1, SCG3, INTS9, HMBOX1, BABAM1, LARS1, MRPL24, MIF4GD,
DAZAP1, RALBP1, CEP164, ZBTB14, MEF2C, SOX6, HIKESHI, C11orf58, SRRM3, RALGDS, GMFG, ZRANB2, STK25, SPRING1, RNFT2, BANP, ZNF649, USF2, SCNM1, LYSMD1, STAU2, ABCF3, YPEL1, SSBP1, LZTR1,
DGCR8, CITED2, SLC39A3, INVS, ERP44, FBXL19, VGF, UBR2, DYNC1I2, RIC8B, PPP5D1P, CALM3, ZNF225, NUDT13, AHCTF1, TM2D2, ADAM9, WBP2, TSC2, NTHL1, PPP6R1, TMTC3, CEP290, PTP4A3, UNK,
TTC33, TTC13, NUP214, SNX12, CCDC146, SMURF1, SETBP1, PPP1R12B, TBX6, DYNC2I2, KDM3A, MAPK8IP2, TPH2, ZFYVE19, DNAJC17, GDAP1L1, RNF149, POLM, ARL1, ZNF56P, OTUD7A, POLDIP3, SCGN, SCRT2, UBE2E3,
FAF2, NMT1, DCAKD, ZNF84, SLMAP, ABCA3, SLC7A6OS, PRMT7, TPGS1, SLC4A2, LHFPL5, NOP14, GRK4, FLYWCH1, SAYSD1, KHDRBS1, PNKD, AAMP, RPP40, DNAJC11, CCDC92B, BTRC, SRSF6, XPC, LSM3,
PEX26, PHF12, GDAP1, IFTAP, WDPCP, MDH1, TMEM181, FGGY, C19orf53, OGDHL, DDIT4, BHLHE40, TCERG1, DOLPP1, TMEM115, GATB, NCOA5, MICOS13, HSD11B1L, TJP3, AATF, UBQLN4, LAMTOR2, KIF2C, CLSTN1,
CTBP1, NME1-NME2, NME1, CABIN1, LASP1, MRPL40, HIRA, PDE1C, GFER, FBXO48, DNAJC6, APLF, SLK, SEC24C, NPPB, PMS2, AIMP2, NSUN5, ZNF32, BNIP3L, RPIA, PTBP1, VPS50, HEPACAM2, LUC7L,
XPO6, SHLD2, GLUD1, NPEPPS, AP3B2, ITPR1, DSTYK, RPGRIP1L, MTRNR2L9, FTO, ATP5F1E, CRADD, GPANK1, GAB2, CSNK2B, PPP1R12C, MTF2, CCDC90B, TMEM69, GPBP1L1, TIMM21, FBXO15, DIP2A, ANK1, PSMB5,
TOP3B, GRM1, B3GALNT2, EIF2D, TMEM59, NEUROD4, COX7C, ZNF350, ZSWIM9, LIG1, RPS7, ORMDL3, CCT8, IFRD1, TENT2, TUFM, SH2B1, GCFC2, ZCCHC8, VCPIP1, C8orf44-SGK3, CDK5, LEMD3, PHF13, MOB1B,
CNOT1, PITPNM2, RAB29, KNSTRN, IGF1R, SKIL, PTPRN, MMP24, PEX14, NOP53, KDM1A, CHD4, TPBGL, SYMPK, FYCO1, FOXA3, DESI2, CLEC16A, HEMK2, CHCHD3, ZSCAN22, NTAN1, GPER1, SF3A3, FAM168B,
TM9SF4, ATXN7L2, SCRIB, ATP5MF-PTCD1, ATP5MF, SCAF1, MED23, SEZ6, GNB1, STAU1, KATNA1, ESCO2, TFPT, PRPF31, ZFP37, SVOP, PEX3, MARCHF2, ADAT2, UBE2Q1, WDR36, VPS29, RAD9B, TFEB, KBTBD6,
DHDDS, MRFAP1, PRAME, VARS1, H4C12, TBC1D17, AKT1S1, ZNF444, DFFA, PSMD3, CHRNB2, STMN3, IL1R1, CTU1, CHRM4, ZNF337, SPOP, IFT140, CRAMP1, ZFYVE28, PRKCA, CFAP99, CPNE4, PTCD3, POLR1A,
IKZF3, ZNF74, ZNF37A, KBTBD7, RPS10-NUDT3, RPS10, RAB7A, MRPL45, AQP8, KCNK12, TRAPPC3, ELOC, MLLT10, TMEM43, CHCHD4, ZGPAT, ARFRP1, WDR25, WARS2, WARS1, PTK2, ZW10, PIK3R3, FCHSD2, SNAP47,
RPL31, JMJD4, ZNF473, VRK3, COXFA4, USP48, EPC1, MAZ, SCYL3, KANSL3, VPS35L, UBE2L3, NSD2, CIC, TOR1AIP1, PEMT, KIAA1586, ZNF614, SF3A2, PLEKHJ1, MRPS15, EBAG9, TMEM242, NUF2, PKD1L2,
USP35, KCTD21, MARCHF4, TDRD7, SUZ12, ANKRD36, ILF3, VWC2L, AURKAIP1, ODC1, TIGD1, PPRC1, EIF4E2, NUP205, SMIM13, FRG1, ADCYAP1, ANKRD36C, ZC3H11A, THRAP3, TIAL1, IPO8, ABCF2, AMMECR1, PRR14,
WASHC2C, EVI5, PTBP3, SLC44A1, FBXO38, TNFAIP1, IFT20, CNPY2, FKBP8, RHBDD2, RRP1B, HSF2BP, RBM14-RBM4, RBM14, FASN, TRIT1, PGBD5, S100Z, CPOX, BLOC1S4, LETM1, ZC3H7A, STX16, ZNF226, SNAP29,
PI4KA, PI16, PRPSAP1, SWI5, GOLGA2, SMARCAL1, CSRNP2, GTF3C3, CEP350, PDE4C, NAPEPLD, CCP110, FAM222A, HMGA1, UQCC4, ZFYVE27, GPAT4, RFC1, POLR3H, SNRPE, VTA1, SYP, NMBR, UBXN2A, CRKL,
USP14, ADSS2, MARS1, ARHGAP9, NPRL2, CYB561D2, COPS7B, RPS13, RAB30, PA2G4, ATP6V1B2, PREPL, CAMKMT, ATP5PO, RABAC1, IMPACT, SULT1A2, RPL18A, DUS3L, PKNOX1, SIRT2, NFKBIB, ATP13A1, BMAL1, SNX17,
PTPRS, EIF2B4, PRMT3, CHD7, H4C3, CHIC2, TXNDC15, SLC33A1, RPAP1, NSD1, LUC7L2, TRAF7, C10orf53, RBM45, WDR87, SIPA1L3, RPL22, PXN, JOSD2, CHCHD1, PHF21A, FNBP1, SIRT4, ACVR1B, ZNF420,
TBL1X, TRIP4, PRMT5, NELFA, SLC25A19, POLE4, UPF1, BIRC5, RPS20, FHL2, ZFYVE1, CIZ1, BUB1B, PGM2L1, NAA38, CYB5D1, SEZ6L2, ASPHD1, MGRN1, CFAP206, NEIL3, NDUFS7, GPT2, EIF4H, POLR3B,
LCORL, KIFC1, CNTRL, C5, TRPC4AP, BRD3, WDR74, RPSA, FMC1-LUC7L2, FMC1, EEF2K, DGAT2, MRPL3, TMEM101, DAXX, POLR2J3, DHX40, ALKBH2, TEX14, RAD51C, DARS2, CENPL, SH3BP5L, PHIP, ROPN1L,
LTA4H, ZNF554, ZNF451, BUB3, PLEKHM3, KLF11, DTD2, C1orf74, GALK2, NOL7, TM9SF1, RBL1, PPP2R3B, PMVK, NTSR2, NAGLU, LRP2BP, ANKRD37, TM7SF3, RABGGTA, CAPN15, METTL18, FIRRM, RAB11FIP3, VKORC1,
SYT3, ALAS1, SCAPER, ATG9A, ANKZF1, ZNF26, SLC6A5, RAD23A, SLX9, COMMD9, TAL1, LIN37, FAM193A, CACNG3, ZCCHC7, SCG2, PCNA, NR1H3, ACP2, FAM185A, UBE2Q2, RNASEH2C, RACGAP1, KIF15, KIAA1143,
FBXO31, TPRKB, ST7, IPO13, ZNF224, TMEM160, DMAP1, CUTC, COX15, PSMD8, ARL4A, TADA2A, RAB1A, ACACA, CSTF1, AURKA, NFKBIA, HOXB4, DHX8, HBP1, ZNF615, WNK1, KHDC4, NR3C1, WWP1,
RPS27, PXT1, PAPSS1, KCTD20, SCAMP4, GTF2I, AKIRIN2, ADAT3, ZNF268, SNRPB, SELENOH, PACS2, BRF1, ZFP1, TMEM245, NBPF1, AP3S2, NDUFAF5, ESF1, SPG11, E2F6, BMS1, HDAC2, TSLIG3B, ZNF189,
SUFU, MRPL50, HEMGN, ACTR1A, SEC11C, THAP7, ZNF341, CCZ1B, ZNF764, KCNH6, KRR1, BRMS1L, MRPS23, GPR137, AARS2, ZNF300, RANGAP1, POLR1B, RSPH3, MAPT, RBSN, PPCDC, GORASP2, UNC80, SFT2D2,
COX16, USF1, TERF2, GHITM, CALB1, SRP19, SEPHS2, AHCY, ZNF221, SDF4, B3GALT6, DYNLT2, ERMARD, ZNF140, PSMF1, MAD2L1BP, IKZF2, COPS2, BICD2, NUTF2, GP1BB, CENPT, TMEM127, NOC3L, CIAO1,
ZDHHC14, THYN1, RIN3, NMNAT1, LZIC, GLO1, ACAD8, UCP2, SLC38A9, RETSAT, WDR46, TCP1, PFDN6, NCDN, MRPL18, KIAA0319L, TRMO, TRAF1, FCSK, ZNF749, IKBIP, APAF1, WTAP, SPNS1, SOD2,
SNAPC3, LRIF1, CLP1, SF3B6, FAM228B, CLPX, TYW2, HIRIP3, NOS3, FBXW11, SCFD1, EFCAB13, CNOT4, BICDL1, NCOA3, ABCA5, TOMM40L, DERL1, CENPS-CORT, CENPS, LAMP1, ZBTB4, POLR2A, H4C11, USP30,
TMCO1, RTEL1, PPP1R13L, POLR1G, MED25, HBQ1, CTNNB1, EXOSC2, BROX, AIDA, VRK1, SFSWAP, LCOR, ARPC2, CWC22, TBL3, SYN1, S100A8, HACD2, QTRT2, POLR1H, IPO4, CCDC191, NDUFS3, MEN1,
KBTBD4, EPM2A, CEP295, DHRS9, SMPD3, RCAN1, MAN2A2, ZNF223, TOR2A, SPINK4, DNM1, BTBD9, TRPM7, SLC25A12, RAB6A, LIFR, C5orf24, UQCRH, UBAC1, MRPL53, LRRC41, ZNF688, STAT3, SRSF4, SFXN1,
SETDB1, MUS81, MOB4, CSDE1, CCAR2, OAZ1, HERC1, CNPY3, VIPAS39, SLBP, AHSA1, IFT70A, SENP8, MYO9A, MFF, SPEN, RPL23A, PNISR, DDX1, DCK, IRF9, CACYBP, SGTA, RAB5IF, CCAR1,
GTF2H2C_2, PODXL2, G6PC3, DEDD, TACO1, DNAJB2, UBE2E2, SMARCB1, SLFN14, RPL37, TMEM208, FBXL9P, AP2M1, DGAT1, TMEM186, SYNJ1, PMM2, CEP128, SETMAR, PBLD, HP1BP3, HNRNPH3, ZNF318, RANBP2, KLHL5,
ZCCHC4, TUFT1, NELFCD, CTNNBL1, ACTL6B, TRUB2, LYL1, COQ4, BET1, NUP107, TRIM44, THUMPD2, PATZ1, N4BP2L2, YIPF2, TIMM29, MRPL20, EPB41L5, DNAJA3, YTHDF2, TRMT61B, SNRPB2, LOC112694756, STMP1, SLC35A3,
SLC25A11, RNF167, GALM, DPY19L4, DNM1L, ATXN7L3, TTC1, STARD10, SNX10, ZNF165, EPC2, CDIP1, RNF187, EIF2S2, CAMLG, PRKN, PACRG, FBXL17, ZNF169, SYNGR1, SIAH1, PPOX, IBA57, AKAIN1, ZNF354B
